Periportal hepatocyte, Liver
Mus musculus, CellMarker 2.0

Cell Ontology: CL:0019026
Papers: Dissecting the single-cell transcriptomeunderlying chronic liver injury. Molecular therapy. Nucleic acids 2021 (PMID 34900395)
Tissue: Liver
Condition: normal

Marker genes (5):
- Adh1 (alcohol dehydrogenase 1 (class I)): experiment (PMID 34900395)
- Aldob (aldolase B, fructose-bisphosphate): experiment (PMID 34900395)
- Pck1 (phosphoenolpyruvate carboxykinase 1, cytosolic): experiment (PMID 34900395)
- Tat (tyrosine aminotransferase): experiment (PMID 34900395)
- Uox (urate oxidase): experiment (PMID 34900395)
